# Ku70:Ku80 complex

Organism: Gallus gallus
Source: Gene Ontology annotations
Aspect: cellular component
Evidence codes: IBA biological aspect of ancestor; IEA electronic annotation; ISS sequence or structural similarity

Heterodimeric protein complex composed of a 70 kDa and a 80 kDa subunit, binds DNA through a channel formed by the heterodimer. Functions in DNA double stranded break repair, chromosome maintenance, transcription regulation, V(D)J recombination, and activation of DNA-PK.

Genes annotated directly (2):
- XRCC6 (X-ray repair cross complementing 6): part of, IEA; ISS; IBA
- XRCC5 (X-ray repair cross complementing 5): part of, IEA; IBA

Identifier: GO:0043564
Synonyms: Ku70:Ku80 heterodimer
Parent terms: is a nuclear protein-containing complex
